Transcription factor: CREB3L4 (cAMP responsive element binding protein 3 like 4)
Species: Homo sapiens
Database: ChEA3 tissue library, lymphatic
Content: genes co-expressed with the factor in samples of this tissue

Co-expressed genes (300):
MAGEA2B NKX3-1 KLK4 TMEM125 C1orf116 SPDEF ARHGAP42P1 RP11-15B17.2 AMD1 AC018865.11 CLDN8 ACACA RP11-140C18.2 KB-1562D12.3 USP24P1 GAGE13 CARTPT CYP4F27P RP11-566K19.8 ABCC4 RP11-599B13.9 MBOAT2 RP11-726G23.12 SYCE3 SP9
KLK2 KLK3 COX7B2 SORD GPR158 CH17-38B12.4 RP11-566K19.11 ABHD2 TRIM49D1 MAGEA12 CXADRP2 CLGN HES6 NCAPD3 UGT2B28 GTF2IP3 ZG16B OR8G3 TMPRSS2 KLKP1 TRIM53BP RPL12P20 RNF225 OR52E7P ENDOD1
DNASE2B RP11-1315F8.2 CLDN12 CYP4F30P MIA3 LIMCH1 PGBD4P8 IGHV1OR15-6 RP11-20I6.1 MPC2 OR8B1P RP11-137L10.5 ACSL3 PHF2P2 TRIM49D2 PLPP6 ARFGEF3 GAGE12F GAGE12G OR8F1P RAB6D STX19 RDH11 MAGEA3 OR52E4
RP11-700F16.2 DHCR24 FOXD4 RP11-341B24.3 VCY VCY1B UGT2B24P TRIM53AP ODC1 ATG12P2 SLC45A3 C9orf152 RAB6C-AS1 ZNF519P2 AC067940.1 MAOA LAMA3 ELOVL7 OR52Q1P CSAG1 AC133551.1 RP11-32B5.2 TP53TG3F STK39 POTEI
ARHGAP42P2 SMS RP11-498E11.2 OR8D1 STYXL2 RP11-419C19.1 RLN1 USP54 ZNF812P KLF2P3 STEAP1 CHRNA2 PEX10 MAGEA6 HMGN1P12 GNMT AC142525.1 TMEFF2 SACK1A RP11-346C16.6 NF1P2 RP11-1084J3.3 AC124312.1 AC009237.2 RP11-525G12.1
FADS2 MAPK6 MTND3P2 RP11-285M22.2 DEGS1 RP11-142C4.4 PLA2G4F DBT RP11-400G3.3 CLDN7 MAGEA2 DBI FOXD4L5 AMACR CARS1P2 KRT8 FOXA1 OR8B4 AMELX CSAG4 RP11-26J3.4 IL1RAPL1 NBEAP1 ECI2 HERC3
OR10D3 OR8D2 RAB6C COX6CP15 JPT2 RP11-419C19.3 POTEE DHRS7 BBS4 CALR4P EPB41L4B CDRT15P10 BDP1 PGM3 CYP2C19 PATE3 FECH ZNF519P3 RP1-207H1.2 OR7E96P MAGEC2 SHROOM3 TRGJP RP11-533K9.3 MESP1
RP11-241F15.10 GRHL2 AP1M2 PKP3 CENPN MEAF6 RHOU RP11-34H11.6 WI2-2118C23.2 RP11-476J6.1 OTUD7B TAFA4 CTA-444M12.3 PPP3CA GRK1 GTF2IP6 HTR2C SNX18P2 KLK15 NUDT12 MYO6 KCNN2 FAAH RAB4A RP11-744O11.2
AC018865.5 POTEB CYP4F62P RWDD2A OR13K1P FAR2P4 GAGE1 RP11-1J11.1 APPBP2 RP11-497H16.8 AHCYP8 MRPS35 GLYATL1 OR8X1P RP11-163O19.10 GAGE12H EFL1P2 MAP9 TMEM52 POTEF STEAP2 GLYATL1P4 SETD7 NF1P9 CYB5A
EEF1B2P8 RP11-928F19.3 HOMER2 RP11-299A16.1 HMGCR NAT1 TRIM36 EPHA6 RP11-810K23.9 UGT2B25P TP53TG3B COX7A2P1 NF1P1 TRGJ1 TRGJ2 MNMIP1 MME EGF CTD-2265D6.2 RP11-429A20.2 OR8G5 PRKACB RP1-206D15.5 RNF224 OR52E6
TCAF1 RP11-393N4.1 RP11-548K12.3 RP11-268G12.2 VDAC2P1 CSPG5 PRKAA1 RP11-810K23.10 OR13H1 ERI2 NEDD4L GPRIN2 BNIP3P39 WSB2 CNDP2 OR8C1P ARHGEF26 BCAP31P1 CDS1 ALDH6A1 SAR1B OR8B9P FOXD4L4 USP43 SLC39A6
ZNG1A PGAM1P4 BP-2171C21.4 WDR72 SYT4 CMTM4 ZBBX PLPP5 AMTN MTND2P11 PALS1 ACAD8 RP11-554D14.3 CTC-535M15.1 CANT1 OR52E5 RP11-478B11.2 MTMR9 GTF2H2 RBBP8NL MKRN2OS HOXB13 RP11-191L9.5 FYRD1 IDH1
